Signature: Breast_Moreira08_13genes
Species: Homo sapiens
Database: GeneSigDB
Description: Table 1. Genes differentially expressed between MDA-361 breast carcinoma control pLKO clone and DCD-RNAi IBC I  II and III clones*. *Microarray data were analyzed by the DNA-Chip software. The relative fold change in the expression of all genes in IBC DCD-RNAi clones was determined in relation to the expression in the control pLKO clone. **Mean of the expression for combined data generated from IBC I  II and III clones.
Tissue: Breast
Study organism: Human
Platform: affy_U133Plus2
Source paper: PMID 18949710, Table11

Genes (12):
AREG, BTC, CAMK2D, CBS, DDIT4, DNAJB9, EGFR, HILPDA, HSPA13, HSPA5, PDIA4, VEGFA
